# Pign

Organism: Mus musculus
Source: miEAA, NPInter mature

microRNAs (34):
mmu-miR-105, mmu-miR-1187, mmu-miR-124-3p, mmu-miR-130a-3p, mmu-miR-130b-3p, mmu-miR-17-3p, mmu-miR-1970, mmu-miR-20b-3p, mmu-miR-291b-3p, mmu-miR-301a-3p, mmu-miR-301b-3p, mmu-miR-33-3p, mmu-miR-466a-3p, mmu-miR-466b-3p, mmu-miR-466c-3p, mmu-miR-466d-3p, mmu-miR-466e-3p, mmu-miR-466h-5p, mmu-miR-466j, mmu-miR-466k, mmu-miR-467a-3p, mmu-miR-467b-3p, mmu-miR-467d-3p, mmu-miR-467e-3p, mmu-miR-599,
mmu-miR-669h-3p, mmu-miR-669l-5p, mmu-miR-669m-3p, mmu-miR-673-3p, mmu-miR-675-3p, mmu-miR-721, mmu-miR-878-3p, mmu-miR-883a-3p, mmu-miR-883b-3p
